# ABC-type transporter activity

Organism: Bos taurus
Source: Gene Ontology annotations
Aspect: molecular function
Evidence codes: IBA biological aspect of ancestor; IEA electronic annotation; ISS sequence or structural similarity

Primary active transporter characterized by two nucleotide-binding domains and two transmembrane domains. Uses the energy generated from ATP hydrolysis to drive the transport of a substance across a membrane.

Genes annotated directly (1):
- ABCC1 (ATP binding cassette subfamily C member 1): enables, IEA; ISS

Genes annotated directly: enables, IEA (54):
- ABCA9 (ATP binding cassette subfamily A member 9)
- LOC618733 (transporter 2, ATP-binding cassette, sub-family B (MDR/TAP)-like)
- LOC132342101 (ATP-binding cassette sub-family C member 4-like)
- ABCG1 (ATP binding cassette subfamily G member 1)
- ABCD1 (ATP binding cassette subfamily D member 1)
- TAP1 (transporter 1, ATP binding cassette subfamily B member)
- LOC100337390 (ATP-binding cassette sub-family C member 4-like)
- LOC107131271 (ATP-binding cassette sub-family C member 4)
- ABCA5 (ATP binding cassette subfamily A member 5)
- ABCA12 (ATP binding cassette subfamily A member 12)
- ABCB1 (ATP-dependent translocase ABCB1)
- LOC100848700 (ATP-binding cassette sub-family C member 4)
- ABCG5 (ATP binding cassette subfamily G member 5)
- A0AAA9TZ11
- LOC509854 (ATP-binding cassette sub-family C member 4-like)
- ABCD4 (ATP binding cassette subfamily D member 4)
- ABCB4 (ATP binding cassette subfamily B member 4)
- ABCC3 (ATP binding cassette subfamily C member 3)
- ABCA3 (ATP binding cassette subfamily A member 3)
- ABCA4 (ATP binding cassette subfamily A member 4)
- LOC528412 (ATP-binding cassette sub-family C member 4)
- TAP2 (transporter 2, ATP binding cassette subfamily B member)
- ABCB9 (ATP binding cassette subfamily B member 9)
- ABCB5 (ATP binding cassette subfamily B member 5)
- ABCA6 (ATP binding cassette subfamily A member 6)
- LOC515333 (ATP-binding cassette sub-family C member 4)
- ABCB8 (ATP binding cassette subfamily B member 8)
- ABCB10 (ATP binding cassette subfamily B member 10)
- ABCB7 (ATP binding cassette subfamily B member 7)
- ABCC4
- LOC100847574 (ATP-binding cassette sub-family C member 4)
- ABCA14 (ATP binding cassette subfamily A member 14)
- ABCB11 (ATP binding cassette subfamily B member 11)
- ABCA7 (ATP binding cassette subfamily A member 7)
- LOC107131273 (ATP-binding cassette sub-family C member 4)
- ABCB6 (ATP binding cassette subfamily B member 6)
- ABCD3 (ATP binding cassette subfamily D member 3)
- ABCG4 (ATP binding cassette subfamily G member 4)
- ABCG2 (ATP binding cassette subfamily G member 2)
- LOC520016 (ATP-binding cassette sub-family C member 4)
- ABCA1 (ATP binding cassette subfamily A member 1)
- ABCA13 (ATP binding cassette subfamily A member 13)
- ABCC6 (ATP binding cassette subfamily C member 6)
- LOC100296627 (ATP-dependent translocase ABCB1)
- ABCC2 (ATP binding cassette subfamily C member 2)
- ABCC10 (ATP binding cassette subfamily C member 10)
- ABCA2 (ATP binding cassette subfamily A member 2)
- ABCD2 (ATP binding cassette subfamily D member 2)
- A0AAA9RZ86
- ABCG8 (ATP binding cassette subfamily G member 8)
- ABCA16 (ATP binding cassette subfamily A member 16)
- LOC101906567 (ATP-binding cassette sub-family C member 4-like)
- ABCA10 (ATP binding cassette subfamily A member 10)
- ABCC13 (ATP binding cassette subfamily C member 13)

Genes annotated directly: enables, IEA; IBA (11):
- ABCC9 (ATP binding cassette subfamily C member 9)
- ABCC5 (ATP binding cassette subfamily C member 5)
- LOC100337076 (ATP-binding cassette sub-family C member 4)
- ABCC12 (ATP binding cassette subfamily C member 12)
- LOC521568 (ATP-binding cassette sub-family C member 4)
- ABCC11 (ATP binding cassette subfamily C member 11)
- LOC107131247 (ATP-binding cassette sub-family C member 4)
- LOC100299180 (ATP-binding cassette sub-family C member 4)
- ABCC8 (ATP binding cassette subfamily C member 8)
- LOC523126 (ATP-binding cassette sub-family C member 4)
- CFTR (CF transmembrane conductance regulator)

Further genes annotated to more specific terms (3):
ATP13A3, RALBP1, SLC36A1

Identifier: GO:0140359
Synonyms: ABC transporter; ABC-type efflux permease activity; ABC-type efflux porter activity; ABC-type transmembrane transporter activity; ABC-type uptake permease activity; ATP binding cassette transporter
Parent terms: is a ATPase-coupled transmembrane transporter activity
Child terms with annotated genes: ABC-type xenobiotic transporter activity (27); ABC-type polyamine transporter activity (1); ABC-type oligopeptide transporter activity (1); ABC-type glutathione S-conjugate transporter activity (20); ABC-type bile acid transporter activity (2); ABC-type heme transporter activity (1); ABC-type peptide transporter activity (4); ABC-type sterol transporter activity (1); ABC-type alkanesulfonate transporter transporter activity (1); ABC-type iron-sulfur cluster transporter activity (1)
